Organism: Homo sapiens
Source: singleCellBase
Tissue: Nose

Markers, PMID 31940481 (3):
- CD38 (CD38 molecule)
- CD86 (CD86 molecule)
- SPN (sialophorin)

Cell type: Plasmablasts, Nose
Papers: T-bet+ Memory B Cells Link to Local Cross-Reactive IgG upon Human Rhinovirus Infection
